# CFPAC-1

Organism: Homo sapiens
Source: Harmonizome dataset COSMIC Cell Line Gene CNV Profiles
Set type: cell line
Association: gene-cell line associations by copy number variation of gene across cell lines
Measurement: copy number variation by microarray

This line was derived from a pancreatic duct adenocarcinoma (liver metastasis) from a patient with cystic fibrosis. (BRENDA Tissue and Enzyme Source Ontology, BTO_0004738)

High copy number (7):
DUSP14, SYNRG, DDX52, HNF1B, LOC440434, TBC1D3, MRPL45

Low copy number (20):
- DCAF12L1 (DDB1 and CUL4 associated factor 12 like 1)
- DCAF12L2 (DDB1 and CUL4 associated factor 12 like 2)
- ELAC1 (elaC ribonuclease Z 1)
- ZNF705G (zinc finger protein 705G)
- OR52N5 (olfactory receptor family 52 subfamily N member 5)
- SMAD4 (SMAD family member 4)
- DEFB4A (defensin beta 4A)
- FAM90A10 (family with sequence similarity 90 member A10)
- FAM90A7 (family with sequence similarity 90 member A7)
- SPAG11A (sperm associated antigen 11A)
- DEFB107B (defensin beta 107B)
- DEFB107A (defensin beta 107A)
- DEFB105A (defensin beta 105A)
- ZNF705B (zinc finger protein 705B)
- DEFB106A (defensin beta 106A)
- DEFB104B (defensin beta 104B)
- DEFB4B (defensin beta 4B)
- SPAG11B (sperm associated antigen 11B)
- DEFB103A (defensin beta 103A)
- OR52N1 (olfactory receptor family 52 subfamily N member 1)
